Organism: Homo sapiens
Source: CellMarker 2.0
Tissue: Peripheral blood
Condition: Etastatic melanoma

Marker genes (3):
- CD45RA: experiment (PMID 32369447)
- IL7R (interleukin 7 receptor): reported as CD127; experiment (PMID 32369447)
- CD4 (CD4 molecule): experiment (PMID 32369447)

Cell type: Naive T(Th0) cell, Peripheral blood, Etastatic melanoma
Cell Ontology: CL:0000898
Papers: Nivolumab and ipilimumab are associated with distinct immune landscape changes and response-associated immunophenotypes. JCI insight 2020 (PMID 32369447)
